# aminobutyric acid

Organism: Homo sapiens
Source: DrugCentral

Targets (5):
- GABRR1 (gamma-aminobutyric acid type A receptor subunit rho1): pEC50 6.57; ion channel
- SLC6A1 (solute carrier family 6 member 1): pIC50 5.3; transporter
- SLC6A11 (solute carrier family 6 member 11): pIC50 5.15; transporter
- SLC6A12 (solute carrier family 6 member 12): pIC50 4.44; transporter
- SLC6A13 (solute carrier family 6 member 13): pIC50 4.58; transporter
